Disease: spleen cancer
Species: Homo sapiens
Database: Rat Genome Database disease ontology annotations
Description: A lymphatic system cancer that affects white blood cells and involves tumor deposits in the spleen.
Identifier: DOID:672
Synonyms: cancer of spleen; malignant Splenic tumor; malignant tumour of spleen; spleen cancers; splenic cancer; splenic cancers
Parent terms: is a lymphatic system cancer; is a Splenic Neoplasms
Child terms with annotated genes: splenic marginal zone lymphoma (1)
Evidence codes: ISO sequence orthology

Genes annotated directly (1):
- RAMP2 (receptor activity modifying protein 2): ameliorates, ISO PMID:31754214

Further genes annotated to more specific terms (1):
- CD79B (CD79b molecule)
